Organism: Homo sapiens
Source: MSigDB C2, Enrichment Map gene sets

Genes (10):
APAF1, ARHGAP5, ARHGDIB, CASP10, CASP3, CASP8, CASP9, JUN, PARP1, PRF1

Pathway: BIOCARTA_D4GDI_PATHWAY
